GO term: heart morphogenesis
Species: Drosophila melanogaster
Database: Gene Ontology annotations
Description: The developmental process in which the heart is generated and organized. The heart is a hollow, muscular organ, which, by contracting rhythmically, keeps up the circulation of the blood.
Identifier: GO:0003007
Parent terms: is a animal organ morphogenesis; part of heart development
Child terms with annotated genes: embryonic heart tube morphogenesis (4); outflow tract morphogenesis (3); heart rudiment morphogenesis (1); cell adhesion involved in heart morphogenesis (12)
Aspect: biological process
Evidence codes: IBA biological aspect of ancestor; IEA electronic annotation; IGI genetic interaction; IMP mutant phenotype

Genes annotated directly (14):
- Acer (Angiotensin-converting enzyme-related): involved in, IMP PMID:24002232
- byn (brachyenteron): involved in, IBA
- Cat (Catalase): involved in, IMP PMID:24656823
- eve (even skipped): involved in, IMP PMID:19233157
- kuz (kuzbanian): involved in, IMP PMID:16713197
- mam (mastermind): involved in, IMP PMID:16713197
- mthl5 (methuselah-like 5): involved in, IMP PMID:26994946
- mys (myospheroid): involved in, IMP PMID:9409675
- p38a (p38a MAP kinase): involved in, IGI with p38b PMID:24656823; IEA
- p38b (p38b MAP kinase): involved in, IGI with p38a PMID:24656823; IEA
- scb (scab): involved in, IMP PMID:9409675
- Sod2 (Superoxide dismutase 2 (Mn)): involved in, IMP PMID:24656823
- spdo (sanpodo): involved in, IMP PMID:16713197
- yki (yorkie): involved in, IMP PMID:25650441

Further genes annotated to more specific terms (19):
- Cont (Contactin)
- cora (coracle)
- Galphao (G protein alpha subunit o)
- Gbeta13F (G protein beta subunit 13F)
- Ggamma1 (G protein gamma subunit 1)
- Gli (Gliotactin)
- Lac (Lachesin)
- LanB1 (LanB1)
- Mmp1 (Matrix metalloproteinase 1)
- Mmp2 (Matrix metalloproteinase 2)
- Nrg (Neuroglian)
- nrv2 (nervana 2)
- Nrx-IV (Neurexin IV)
- prc (pericardin)
- robo1 (roundabout 1)
- robo2 (roundabout 2)
- shg (shotgun)
- sinu (sinuous)
- sli (slit)
